Organism: Homo sapiens
Source: CellMarker 2.0
Tissue: White matter
Condition: normal

Marker genes (2):
- AIF1 (allograft inflammatory factor 1): experiment (PMID 30747918)
- CD74 (CD74 molecule): experiment (PMID 30747918)

Cell type: Macrophage, White matter
Cell Ontology: CL:0000235
Papers: Altered human oligodendrocyte heterogeneity in multiple sclerosis. Nature 2019 (PMID 30747918)
